# guanine transport

Organism: Canis lupus familiaris
Source: Gene Ontology annotations
Aspect: biological process
Evidence codes: IBA biological aspect of ancestor; IEA electronic annotation

The directed movement of guanine, 2-amino-6-hydroxypurine, into, out of or within a cell, or between cells, by means of some agent such as a transporter or pore.

Genes annotated directly (1):
- SLC29A2 (solute carrier family 29 member 2): involved in, IBA; IEA

Further genes annotated to more specific terms (2):
- SLC29A1 (solute carrier family 29 member 1)
- SLC29A3 (solute carrier family 29 member 3)

Identifier: GO:0015854
Parent terms: is a purine nucleobase transport
Child terms with annotated genes: guanine transmembrane transport (3)
